# PE(20:4(5Z,8Z,11Z,14Z)/20:3(8Z,11Z,14Z))

Organism: Homo sapiens
Source: Harmonizome dataset HMDB Metabolites of Enzymes
Set type: metabolite
Association: protein-metabolite associations by manual literature curation
Measurement: association by literature curation

Genes (42):
ABHD4, ATP10A, ATP10B, ATP10D, ATP11A, ATP11B, ATP11C, ATP8A1, ATP8A2, ATP8B1, ATP8B2, ATP8B3, ATP8B4, ATP9A, CEPT1, NAPEPLD, PEBP1, PEBP4, PEMT, PISD, PLA2G10, PLA2G12B, PLA2G1B, PLA2G2D, PLA2G2E,
PLA2G2F, PLA2G3, PLA2G4A, PLA2G4B, PLA2G5, PLA2G6, PLD1, PLD2, PLD3, PLD4, PLSCR1, PLSCR2, PLSCR3, PLSCR4, PLSCR5, PLTP, SELENOI

Link: http://www.hmdb.ca/metabolites/HMDB09398
